3'(2'),5'-bisphosphate nucleotidase activity
Xenopus tropicalis, Gene Ontology annotations

Catalysis of the reaction: adenosine 3',5'-bisphosphate + H2O = adenosine 5'-phosphate + phosphate.

Identifier: GO:0008441
Synonyms: 3'(2'),5' bisphosphate nucleotidase activity
Parent terms: is a nucleotidase activity
Aspect: molecular function
Evidence codes: IBA biological aspect of ancestor; IEA electronic annotation

Genes annotated directly (1):
- bpnt1 (3'(2'), 5'-bisphosphate nucleotidase 1): enables, IEA; IBA
